regulation of calcium ion import across plasma membrane (GO:1905664)
Homo sapiens, miEAA, GO Annotations indirect mature

microRNAs (70):
hsa-let-7a-2-3p hsa-let-7g-3p hsa-miR-106a-5p hsa-miR-106b-5p hsa-miR-1208 hsa-miR-125a-3p hsa-miR-125b-1-3p hsa-miR-1260a hsa-miR-1260b hsa-miR-128-3p hsa-miR-130a-3p hsa-miR-130b-3p hsa-miR-148a-3p hsa-miR-148b-3p hsa-miR-16-5p hsa-miR-17-5p hsa-miR-188-3p hsa-miR-192-5p hsa-miR-193b-3p hsa-miR-203a-3p hsa-miR-20a-5p hsa-miR-20b-5p hsa-miR-215-5p hsa-miR-221-5p hsa-miR-222-5p
hsa-miR-301a-3p hsa-miR-301b-3p hsa-miR-302a-5p hsa-miR-3156-3p hsa-miR-34c-3p hsa-miR-3666 hsa-miR-3680-5p hsa-miR-382-5p hsa-miR-3924 hsa-miR-409-3p hsa-miR-4295 hsa-miR-431-5p hsa-miR-4477a hsa-miR-454-3p hsa-miR-4719 hsa-miR-4798-3p hsa-miR-490-3p hsa-miR-495-3p hsa-miR-500a-3p hsa-miR-506-5p hsa-miR-519a-3p hsa-miR-519b-3p hsa-miR-519c-3p hsa-miR-519d-3p hsa-miR-520g-3p
hsa-miR-520h hsa-miR-526b-3p hsa-miR-548aj-5p hsa-miR-548f-5p hsa-miR-548g-5p hsa-miR-548x-5p hsa-miR-5580-3p hsa-miR-5680 hsa-miR-5688 hsa-miR-584-5p hsa-miR-615-3p hsa-miR-6755-3p hsa-miR-6760-3p hsa-miR-6868-5p hsa-miR-7-1-3p hsa-miR-7-2-3p hsa-miR-8073 hsa-miR-892c-5p hsa-miR-93-3p hsa-miR-93-5p
